microRNA set: CD4-positive, alpha-beta T cell proliferation (GO:0035739)
Species: Mus musculus
Database: miEAA, GO Annotations indirect mature

microRNAs (55):
- mmu-miR-106a-5p
- mmu-miR-106b-5p
- mmu-miR-1187
- mmu-miR-1198-5p
- mmu-miR-142a-5p
- mmu-miR-150-5p
- mmu-miR-17-5p
- mmu-miR-1894-3p
- mmu-miR-19b-3p
- mmu-miR-1b-5p
- mmu-miR-20a-5p
- mmu-miR-20b-5p
- mmu-miR-210-3p
- mmu-miR-223-3p
- mmu-miR-24-3p
- mmu-miR-26a-5p
- mmu-miR-27a-3p
- mmu-miR-27b-3p
- mmu-miR-297a-5p
- mmu-miR-297b-3p
- mmu-miR-297b-5p
- mmu-miR-297c-5p
- mmu-miR-301b-3p
- mmu-miR-331-5p
- mmu-miR-3969
- mmu-miR-466a-3p
- mmu-miR-466a-5p
- mmu-miR-466b-3p
- mmu-miR-466c-3p
- mmu-miR-466d-3p
- mmu-miR-466d-5p
- mmu-miR-466e-3p
- mmu-miR-466e-5p
- mmu-miR-466h-5p
- mmu-miR-466i-5p
- mmu-miR-466j
- mmu-miR-466k
- mmu-miR-466l-5p
- mmu-miR-466m-3p
- mmu-miR-466m-5p
- mmu-miR-466n-3p
- mmu-miR-466n-5p
- mmu-miR-466o-3p
- mmu-miR-466p-3p
- mmu-miR-466p-5p
- mmu-miR-467g
- mmu-miR-5098
- mmu-miR-5101
- mmu-miR-511-3p
- mmu-miR-669m-3p
- mmu-miR-669m-5p
- mmu-miR-673-5p
- mmu-miR-743a-3p
- mmu-miR-743b-3p
- mmu-miR-93-5p
